Gene list: Decreased Mitochondrial Number MP:0011629
Species: Mus musculus
Database: Enrichr library MGI Mammalian Phenotype Level 4 2024
Set type: genes associated with a phenotype
Resource: http://www.informatics.jax.org/

Genes (10):
- Bmi1 (Bmi1 proto-oncogene, polycomb ring finger)
- Cacna1s (calcium channel, voltage-dependent, L type, alpha 1S subunit)
- Esrra (estrogen related receptor, alpha)
- Ido1 (indoleamine 2,3-dioxygenase 1)
- Lmod2 (leiomodin 2 (cardiac))
- Lrrk2 (leucine-rich repeat kinase 2)
- Opa1 (OPA1, mitochondrial dynamin like GTPase)
- Sesn2 (sestrin 2)
- Stim1 (stromal interaction molecule 1)
- Tlr2 (toll-like receptor 2)
